childhood-onset asthma
Xenopus laevis, Alliance of Genome Resources disease annotations

A chronic asthma that is characterized by first presentation in early childhood.

Identifier: DOID:0080815
Synonyms: childhood asthma
Parent terms: is a chronic asthma
Evidence codes: IEA electronic annotation

Associated genes (36):
- ppia.S (peptidylprolyl isomerase A (cyclophilin A) S homeolog): marker via orthology, IEA based on PPIA (Hsa)
- nfkbia.L (NFKB inhibitor alpha L homeolog): implicated via orthology, IEA based on NFKBIA (Hsa)
- npsr1.L (neuropeptide S receptor 1 L homeolog): implicated via orthology, IEA based on NPSR1 (Hsa)
- dennd1b.S (DENN/MADD domain containing 1B S homeolog): implicated via orthology, IEA based on DENND1B (Hsa)
- stip1.S (stress induced phosphoprotein 1 S homeolog): implicated via orthology, IEA based on STIP1 (Hsa)
- trpa1.S (transient receptor potential cation channel, subfamily A, member 1 S homeolog): implicated via orthology, IEA based on TRPA1 (Hsa)
- tbx21.L (T-box 21 L homeolog): implicated via orthology, IEA based on TBX21 (Hsa)
- ikzf3.L (IKAROS family zinc finger 3 L homeolog): implicated via orthology, IEA based on IKZF3 (Hsa)
- adrb2.S (adrenoceptor beta 2 S homeolog): implicated via orthology, IEA based on ADRB2 (Hsa)
- stip1.L (stress induced phosphoprotein 1 L homeolog): implicated via orthology, IEA based on STIP1 (Hsa)
- trpa1.L (transient receptor potential cation channel, subfamily A, member 1 L homeolog): implicated via orthology, IEA based on TRPA1 (Hsa)
- adrb2.L (adrenoceptor beta 2 L homeolog): implicated via orthology, IEA based on ADRB2 (Hsa)
- edn1.L (endothelin 1 L homeolog): marker via orthology, IEA based on EDN1 (Hsa)
- tbx21.S (T-box 21 S homeolog): implicated via orthology, IEA based on TBX21 (Hsa)
- rcbtb1.L (regulator of chromosome condensation (RCC1) and BTB (POZ) domain containing protein 1 L homeolog): implicated via orthology, IEA based on RCBTB1 (Hsa)
- rora.L (RAR related orphan receptor A L homeolog): implicated via orthology, IEA based on RORA (Hsa)
- hlx.L (H2.0 like homeobox L homeolog): implicated via orthology, IEA based on HLX (Hsa)
- ppia.L (peptidylprolyl isomerase A (cyclophilin A) L homeolog): marker via orthology, IEA based on PPIA (Hsa)
- glcci1.L (glucocorticoid induced 1 L homeolog): implicated via orthology, IEA based on GLCCI1 (Hsa)
- vdr.L (vitamin D receptor L homeolog): marker via orthology, IEA based on VDR (Hsa)
- hlx.S (H2.0 like homeobox S homeolog): implicated via orthology, IEA based on HLX (Hsa)
- vdr.S (vitamin D receptor S homeolog): marker via orthology, IEA based on VDR (Hsa)
- sema3d.L (semaphorin 3D L homeolog): implicated via orthology, IEA based on SEMA3D (Hsa)
- cyp27b1.L (cytochrome P450 family 27 subfamily B member 1 L homeolog): implicated via orthology, IEA based on CYP27B1 (Hsa)
- edn1.S (endothelin 1 S homeolog): marker via orthology, IEA based on EDN1 (Hsa)
- timd4.L (T cell immunoglobulin and mucin domain containing 4 L homeolog): implicated via orthology, IEA based on TIMD4 (Hsa)
- sema3d.S (semaphorin 3D S homeolog): implicated via orthology, IEA based on SEMA3D (Hsa)
- nfkbia.S (NFKB inhibitor alpha S homeolog): implicated via orthology, IEA based on NFKBIA (Hsa)
- gc.S (group-specific component (vitamin D binding protein) S homeolog): marker via orthology, IEA based on GC (Hsa)
- cyp27b1.S (cytochrome P450 family 27 subfamily B member 1 S homeolog): implicated via orthology, IEA based on CYP27B1 (Hsa)
- rcbtb1.S (regulator of chromosome condensation (RCC1) and BTB (POZ) domain containing protein 1 S homeolog): implicated via orthology, IEA based on RCBTB1 (Hsa)
- glcci1.S (glucocorticoid induced 1 S homeolog): implicated via orthology, IEA based on GLCCI1 (Hsa)
- ikzf3.S (IKAROS family zinc finger 3 S homeolog): implicated via orthology, IEA based on IKZF3 (Hsa)
- rora.S (RAR related orphan receptor A S homeolog): implicated via orthology, IEA based on RORA (Hsa)
- dennd1b.L (DENN/MADD domain containing 1B L homeolog): implicated via orthology, IEA based on DENND1B (Hsa)
- zpbp2.L (zona pellucida binding protein 2 L homeolog): implicated via orthology, IEA based on ZPBP2 (Hsa)
